# PMC8291032-Table 4.Xlsx-Class4Vs3 down-Symbol

Organism: Homo sapiens
Source: Enrichr library Rummagene signatures
Set type: gene sets mined from supplementary tables of open-access papers
Resource: https://rummagene.com/

Labelled down (32):
- LINGO4 (leucine rich repeat and Ig domain containing 4)
- KCNK2 (potassium two pore domain channel subfamily K member 2)
- CRLF1 (cytokine receptor like factor 1)
- SCGB2A2 (secretoglobin family 2A member 2)
- CYP1B1 (cytochrome P450 family 1 subfamily B member 1)
- UNC80 (unc-80 subunit of NALCN channel complex)
- SCGB2A1 (secretoglobin family 2A member 1)
- SV2C (synaptic vesicle glycoprotein 2C)
- CYP1A1 (cytochrome P450 family 1 subfamily A member 1)
- CHRNA9 (cholinergic receptor nicotinic alpha 9 subunit)
- CFHR2 (complement factor H related 2)
- GCKR (glucokinase regulator)
- BMPR1B (bone morphogenetic protein receptor type 1B)
- MSMB (microseminoprotein beta)
- SLC30A2 (solute carrier family 30 member 2)
- GPR15 (G protein-coupled receptor 15)
- ONECUT2 (one cut homeobox 2)
- CFHR1 (complement factor H related 1)
- BPIFA1 (BPI fold containing family A member 1)
- ADRA2B (adrenoceptor alpha 2B)
- C1QTNF9 (C1q and TNF related 9)
- SLC5A5 (solute carrier family 5 member 5)
- KLK1 (kallikrein 1)
- MTUS2 (microtubule associated scaffold protein 2)
- MLXIPL (MLX interacting protein like)
- TMEM178A (transmembrane protein 178A)
- BPIFB6 (BPI fold containing family B member 6)
- C1QTNF9B (C1q and TNF related 9B)
- HP (haptoglobin)
- AMTN (amelotin)
- HPR (haptoglobin-related protein)
- UPP2 (uridine phosphorylase 2)

Study: PMC8291032
